TNP1
Homo sapiens, Harmonizome dataset Pathway Commons Protein-Protein Interactions

transition protein 1 (during histone to protamine replacement). Transition protein-1 is a spermatid-specific product of the haploid genome which replaces histone and is itself replaced in the mature sperm by the protamines (see PRM1, MIM 182880; PRM2, MIM 182890) (Luerssen et al., 1990 [PubMed 2249851]).[supplied by OMIM, Mar 2008] (NCBI Entrez Gene Database, 7141)

Link: http://www.ncbi.nlm.nih.gov/gene/7141
Set type: interacting protein
Association: protein-protein associations from low-throughput or high-throughput protein-protein interaction data
Measurement: association by data aggregation

Genes (8):
PRKACB, CSNK2A1, PRKACG, PRKACA, PPARG, PPARA, PPARD, PRKCA
